# GOBP_ERYTHROCYTE_MATURATION

Organism: Mus musculus
Source: MSigDB 2026.2.Mm, GO biological process

erythrocyte maturation

Members (22):
Rac1, Ercc2, Bloodlinc, Trim58, Zbtb7a, Hdac6, Hemgn, Nemp1, G6pd2, Rac2, G6pdx, Tal1, Hba-x, Heatr3, Klf1, Pla2g10, Gm15915, Diaph3, Bap1, L3mbtl3, Plek2, Klf2

Exact source: GO:0043249
